# lateral wall of outer hair cell

Organism: Homo sapiens
Source: Gene Ontology annotations
Aspect: cellular component
Evidence codes: IEA electronic annotation

The lateral wall of an outer hair cell (OHC) is a unique trilaminate composite consisting of the plasma membrane, an underlying cytoskeletal network containing an actin-spectrin cortical lattice, and an adjacent system of circumferential lamellar organelles known as the subsurface cisternae.

Genes annotated directly (1):
- SLC26A5 (solute carrier family 26 member 5): located in, IEA

Identifier: GO:0120249
Synonyms: outer hair cell lateral wall
Parent terms: is a lateral part of cell
